# aspartyl-tRNA aminoacylation

Organism: Bos taurus
Source: Gene Ontology annotations
Aspect: biological process
Evidence codes: IBA biological aspect of ancestor; IEA electronic annotation

The process of coupling aspartate to aspartyl-tRNA, catalyzed by aspartyl-tRNA synthetase. The aspartyl-tRNA synthetase is a class-II synthetase. The activated amino acid is transferred to the 3'-OH group of an aspartic acid accetping tRNA.

Genes annotated directly (2):
- DARS1 (aspartyl-tRNA synthetase 1): involved in, IEA; IBA
- DARS2 (aspartyl-tRNA synthetase 2, mitochondrial): involved in, IBA

Identifier: GO:0006422
Parent terms: is a tRNA aminoacylation for protein translation
